Pathway: Fatty acid biosynthesis
Species: Rattus norvegicus
Database: Wikipathways, Enrichment Map gene sets
Identifier: WP504

Genes (19):
Acaa2, Acaca, Acacb, Acly, Acsl1, Acsl3, Acsl5, Acsl6, Acss2, Decr1, Echdc1, Echdc2, Echdc3, Echs1, Fasn, Hadh, Mecr, Pc, Scd
